# HGC27_STOMACH

Organism: Homo sapiens
Source: Harmonizome dataset CCLE Cell Line Proteomics
Set type: cell line
Association: gene-cell line associations by differential expression of genes across cell lines
Measurement: protein expression by mass spectrometry

Stomach Adenocarcinoma cell line (Cancer Cell Line Encyclopedia)

Genes (317):
KNL1 IGSF3 TMEM223 TMED3 URGCP NABP2 PRMT2IP AJUBA DYNC2I2 ZHX3 PRR15 ITGA2 CAPG BET1 UGT1A6 PEX5 NSUN6 LIAS SPRR3 MARCKSL1 MTDH GPATCH2 MPDU1 KHK MGAT4B
JCAD TNIP1 EARS2 ALDH7A1 PDZD11 TFCP2 CCDC85C TWF1 SLIT1 PELI2 ATXN1 BIN3 EXOC6 KLHL12 DHRS1 SGPP1 ABCA2 EIF3G NIPSNAP3B SRXN1 CENPV BACC1 SEC14L2 COMMD2 LGALS3BP
KLK6 THOC1 SPINT1 NCOA6 KRT14 TMEM267 DNAJC13 CCT6A USP11 H1-3 DCD ASPM GTF3C1 MRFAP1 ANTXR2 NMNAT1 TNFRSF12A ISOC2 PSMB9 GAPVD1 RAP1GAP BIRC6 CIAO2A TCEA1 GDF1
TMEM238 GPATCH11 CTDSPL2 PRPF40A TMPRSS4 LAPTM4B S100B ERCC5 COL18A1 CYB5R3 ACOT11 ATRIP RPL9 BPHL TRAF6 RPLP1 KIF23 SF3A1 ABLIM2 C1orf198 MIER1 ALG14 SHPRH UBE2S XRCC4
DEGS1 EPB41L1 CCDC71 WBP4 MOB2 E2F4 SERPINB6 PDE5A IREB2 AKR7A3 ARHGEF5 TPM2 CASK CARS2 PHLDB1 HTATIP2 RAD51C GEMIN5 MLLT1 SAMSN1 CCDC77 ATG4B JUNB TMEM135 CEP89
TCERG1 ATP2A3 AFDN KRT80 ERN1 SNRNP27 UBE2J2 ZNF106 RNF187 LYN NDUFB2 ANO6 TMPO CLDN6 SLC19A1 COX16 NCOA2 HIRIP3 MINDY1 ENOPH1 HNRNPF DYNC1LI1 ARRB2 TOR1AIP2 TMEM184C
AIFM1 PTK2 CCDC92 INF2 RABGAP1L COA6 TPRN AFAP1 EPN2 WRAP53 CMTM7 MDC1 MUC13 KIF5C HTRA2 GGNBP2 GIGYF2 DNMT3B ASXL1 HPS5 NEBL ALKBH4 B4GALT7 SNX19 WDR24
KRAS MCM6 EDEM2 PGAP6 SLFN11 TIAM2 NDEL1 TAB1 FHL1 FAM193B GLUD1 TTC9 SIRT7 DARS2 FAM133B DYNC1LI2 FEN1 BRD4 INTS1 EBNA1BP2 IFRD1 WDR41 STRN4 DUSP12 OPLAH
ASCC3 DAPK3 HSD17B12 VASP IVD UBE2A ATAD1 TBL1XR1 C1orf226 CERS6 COL6A3 STOML2 GPRC5C EMB QDPR GCC2 EIF2D G3BP1 SRGAP1 GZF1 PLEKHA4 ATP8B1 TIMM10B ISG15 PPP4R3A
SCFD1 SIN3A PXK KIAA1671 ZNF184 PCYOX1 PNMA2 PDE12 IQSEC2 SORD MTERF4 MACO1 BCCIP GCLM AIF1L PHF20L1 PYCR1 TRMT5 RABGAP1 CPEB3 CTSZ NOSTRIN NUP210 CCNB2 PI4K2B
CASP7 TACO1 NECTIN3 NLE1 PIK3C2A AGTRAP HSD17B10 UAP1L1 RBM28 GTPBP8 VPS37A CLU TASP1 RRP12 ARSL GMPS GTF2IRD1 ULK1 SCAMP1 SKA3 DYNLT3 ANKS1A ITGBL1 MYSM1 HNRNPUL2
OCLN JDP2 HNRNPH2 CLMN TXNIP IFFO1 AVL9 FAAH LRRFIP2 STX5 APOBR BIN1 POLR3F SLC52A2 NOL3 PLEC BCAS1 ESCO1 N4BP2 IRS1 ATP1B1 SFPQ GTF3C5 SLC25A32 ZC3H13
FOSL2 RCSD1 NAPA ADCY5 STOM CPOX USF1 ESRP2 ID1 MAGEA2 PPP1R12C DCUN1D2 GBP4 METTL26 LYPLA2 RBM10 ABCC3

Link: https://depmap.org/portal/cell_line/HGC27_STOMACH
